Pathway: benazepril pharmacokinetics pathway
Species: Rattus norvegicus
Database: Rat Genome Database Pathway Ontology annotations
Description: The pathway of processing - absorption, distribution, metabolism or elimination - of benazepril, an ACE inhibitor. Genetic variations can result in changes in the availability of the drug.
Identifier: PW:0001723
Parent terms: is a ACE inhibitor pharmacokinetics pathway; is a benazepril drug pathway
Evidence codes: ISO sequence orthology

Genes annotated directly (1):
- Ace (angiotensin I converting enzyme): ISO from SMPDB
